Organism: Mus musculus
Source: Alliance of Genome Resources curated wild-type expression
Aspect: anatomical structure

Genes expressed here (139):
- Draxin (dorsal inhibitory axon guidance protein): (TS23, RNA in situ) PMID:21267068
- Cd82 (CD82 antigen): (TS23, RNA in situ) PMID:21267068
- Tfrc (transferrin receptor): (TS23, RNA in situ) PMID:21267068
- Ca13 (carbonic anhydrase 13): (TS23, RNA in situ) PMID:21267068
- Abhd1 (abhydrolase domain containing 1): (TS23, RNA in situ) PMID:21267068
- Vtn (vitronectin): (TS23, RNA in situ) PMID:21267068
- Slc7a11 (solute carrier family 7 (cationic amino acid transporter, y+ system), member 11): (TS23, RNA in situ) PMID:21267068
- Cldn11 (claudin 11): (TS23, RNA in situ) PMID:21267068
- Itih5 (inter-alpha-trypsin inhibitor, heavy chain 5): (TS23, RNA in situ) PMID:21267068
- Hmgcs2 (3-hydroxy-3-methylglutaryl-Coenzyme A synthase 2): (TS23, RNA in situ) PMID:21267068
- Tfpi (tissue factor pathway inhibitor): (TS23, RNA in situ) PMID:21267068
- Cpt1a (carnitine palmitoyltransferase 1a, liver): (TS23, RNA in situ) PMID:21267068
- Itga11 (integrin alpha 11): (TS23, RNA in situ) PMID:21267068
- Eogt (EGF domain specific O-linked N-acetylglucosamine transferase): (TS23, RNA in situ) PMID:21267068
- Esyt1 (extended synaptotagmin-like protein 1): (TS23, RNA in situ) PMID:21267068
- Cadps (Ca2+-dependent secretion activator): (TS23, RNA in situ) PMID:21267068
- Thbs4 (thrombospondin 4): (TS23, RNA in situ) PMID:21267068
- Gbp9 (guanylate-binding protein 9): (TS23, RNA in situ) PMID:21267068
- Rab13 (RAB13, member RAS oncogene family): (TS23, RNA in situ) PMID:21267068
- Slc6a20b (solute carrier family 6 (neurotransmitter transporter), member 20B): (TS23, RNA in situ) PMID:21267068
- Matn2 (matrilin 2): (TS23, RNA in situ) PMID:21267068
- Adam12 (ADAM metallopeptidase domain 12): (TS23, RNA in situ) PMID:21267068
- Fbln1 (fibulin 1): (TS23, RNA in situ) PMID:21267068
- Fbln2 (fibulin 2): (TS23, RNA in situ) PMID:21267068
- Lama1 (laminin, alpha 1): (TS23, RNA in situ) PMID:21267068
- Svil (supervillin): (TS23, RNA in situ) PMID:21267068
- Ackr3 (atypical chemokine receptor 3): (TS23, RNA in situ) PMID:21267068
- Fmod (fibromodulin): (TS23, RNA in situ) PMID:21267068
- Ccdc80 (coiled-coil domain containing 80): (TS22, immunohistochemistry) PMID:15325258
- Phlda1 (pleckstrin homology like domain, family A, member 1): (TS23, RNA in situ) PMID:21267068
- Anxa3 (annexin A3): (TS23, RNA in situ) PMID:21267068
- Slc6a9 (solute carrier family 6 (neurotransmitter transporter, glycine), member 9): (TS23, RNA in situ) PMID:21267068
- Slc39a8 (solute carrier family 39 (metal ion transporter), member 8): (TS23, RNA in situ) PMID:21267068
- Cmbl (carboxymethylenebutenolidase homolog): (TS23, RNA in situ) PMID:21267068
- Gpx7 (glutathione peroxidase 7): (TS23, RNA in situ) PMID:21267068
- Lamc3 (laminin gamma 3): (TS23, RNA in situ) PMID:21267068
- Lepr (leptin receptor): (TS23, RNA in situ) PMID:21267068
- Slc16a9 (solute carrier family 16 (monocarboxylic acid transporters), member 9): (TS23, RNA in situ) PMID:21267068
- Slc6a6 (solute carrier family 6 (neurotransmitter transporter, taurine), member 6): (TS23, RNA in situ) PMID:21267068
- Lum (lumican): (TS23, RNA in situ) PMID:21267068
- Lhfpl6 (LHFPL tetraspan subfamily member 6): (TS23, RNA in situ) PMID:21267068
- Col4a6 (collagen, type IV, alpha 6): (TS23, RNA in situ) PMID:21267068
- Arhgap29 (Rho GTPase activating protein 29): (TS23, RNA in situ) PMID:21267068
- Ednrb (endothelin receptor type B): (TS23, RNA in situ) PMID:21267068
- Col4a5 (collagen, type IV, alpha 5): (TS23, RNA in situ) PMID:21267068
- Ttyh2 (tweety family member 2): (TS23, RNA in situ) PMID:21267068
- Arl4a (ADP-ribosylation factor-like 4A): (TS23, RNA in situ) PMID:21267068
- Msx1 (msh homeobox 1): (TS21, RNA in situ) PMID:1358591
- Unc45a (unc-45 myosin chaperone A): (TS23, RNA in situ) PMID:21267068
- Anpep (alanyl aminopeptidase, membrane): (TS23, RNA in situ) PMID:21267068
- Nid1 (nidogen 1): (TS23, RNA in situ) PMID:21267068
- Cxadr (coxsackie virus and adenovirus receptor): (TS23, RNA in situ) PMID:21267068
- Txnip (thioredoxin interacting protein): (TS23, RNA in situ) PMID:21267068
- A2m (alpha-2-macroglobulin): (TS23, RNA in situ) PMID:21267068
- Sh3pxd2a (SH3 and PX domains 2A): (TS23, RNA in situ) PMID:21267068
- Col3a1 (collagen, type III, alpha 1): (TS23, RNA in situ) PMID:21267068
- Prcp (prolylcarboxypeptidase (angiotensinase C)): (TS23, RNA in situ) PMID:21267068
- Slc41a1 (solute carrier family 41, member 1): (TS23, RNA in situ) PMID:21267068
- Ntm (neurotrimin): (TS23, RNA in situ) PMID:21267068
- Tex15 (testis expressed gene 15 meiosis and synapsis associated): (TS23, RNA in situ) PMID:21267068
- Slc6a13 (solute carrier family 6 (neurotransmitter transporter, GABA), member 13): (TS23, RNA in situ) PMID:21267068
- Rassf2 (Ras association (RalGDS/AF-6) domain family member 2): (TS23, RNA in situ) PMID:21267068
- Sned1 (sushi, nidogen and EGF-like domains 1): (TS23, RNA in situ) PMID:21267068
- Ambp (alpha 1 microglobulin/bikunin precursor): (TS21, immunohistochemistry) PMID:12204273
- Jcad (junctional cadherin 5 associated): (TS23, RNA in situ) PMID:21267068
- Arhgap11a (Rho GTPase activating protein 11A): (TS23, RNA in situ) PMID:21267068
- Slc22a8 (solute carrier family 22 (organic anion transporter), member 8): (TS23, RNA in situ) PMID:21267068
- Tnfrsf21 (tumor necrosis factor receptor superfamily, member 21): (TS23, RNA in situ) PMID:21267068
- Cthrc1 (collagen triple helix repeat containing 1): (TS23, RNA in situ) PMID:21267068
- Cped1 (cadherin-like and PC-esterase domain containing 1): (TS23, RNA in situ) PMID:21267068
- Msx2 (msh homeobox 2): (TS21, RNA in situ) PMID:1358591
- Colec12 (collectin sub-family member 12): (TS23, RNA in situ) PMID:21267068
- Tgfb2 (transforming growth factor, beta 2): (TS22, immunohistochemistry) PMID:1955457
- Cxcl12 (C-X-C motif chemokine ligand 12): (TS23, RNA in situ) PMID:21267068
- Nes (nestin): (TS23, RNA in situ) PMID:21267068
- Mtss2 (MTSS I-BAR domain containing 2): (TS23, RNA in situ) PMID:21267068
- Exoc3l (exocyst complex component 3-like): (TS23, RNA in situ) PMID:21267068
- Tjp1 (tight junction protein 1): (TS23, RNA in situ) PMID:21267068
- Lyve1 (lymphatic vessel endothelial hyaluronan receptor 1): (TS23, RNA in situ) PMID:21267068
- Qki (quaking, KH domain containing RNA binding): (TS23, RNA in situ) PMID:21267068
- Axin2 (axin 2): (TS23, RNA in situ) PMID:21267068
- Mrc2 (mannose receptor, C type 2): (TS23, RNA in situ) PMID:21267068
- Rcsd1 (RCSD domain containing 1): (TS23, RNA in situ) PMID:21267068
- Brme1 (break repair meiotic recombinase recruitment factor 1): (TS23, RNA in situ) PMID:21267068
- Slco1c1 (solute carrier organic anion transporter family, member 1c1): (TS23, RNA in situ) PMID:21267068
- Pf4 (platelet factor 4): (TS23, RNA in situ) PMID:21267068
- Thbd (thrombomodulin): (TS23, RNA in situ) PMID:21267068
- Foxc1 (forkhead box C1): (TS23, RNA in situ) PMID:21267068
- Ndrg1 (N-myc downstream regulated gene 1): (TS23, RNA in situ) PMID:21267068
- Sema6a (sema domain, transmembrane domain (TM), and cytoplasmic domain, (semaphorin) 6A): (TS23, RNA in situ) PMID:21267068
- Osr1 (odd-skipped related transcription factor 1): (TS23, RNA in situ) PMID:21267068
- Zfp36l1 (zinc finger protein 36, C3H type-like 1): (TS23, RNA in situ) PMID:21267068
- Mmrn1 (multimerin 1): (TS23, RNA in situ) PMID:21267068
- Slc2a1 (solute carrier family 2 (facilitated glucose transporter), member 1): (TS23, RNA in situ) PMID:21267068
- Cfh (complement component factor h): (TS23, RNA in situ) PMID:21267068
- Serpinf1 (serine (or cysteine) peptidase inhibitor, clade F, member 1): (TS23, RNA in situ) PMID:21267068
- Anxa5 (annexin A5): (TS23, RNA in situ) PMID:21267068
- Drc8 (dynein regulatory complex subunit 8): (TS23, RNA in situ) PMID:21267068
- Col18a1 (collagen, type XVIII, alpha 1): (TS23, RNA in situ) PMID:21267068
- Cacng4 (calcium channel, voltage-dependent, gamma subunit 4): (TS23, RNA in situ) PMID:21267068
- Crispld1 (cysteine-rich secretory protein LCCL domain containing 1): (TS23, RNA in situ) PMID:21267068
- Ccn4 (cellular communication network factor 4): (TS23, RNA in situ) PMID:21267068
- Notch2 (notch 2): (TS23, RNA in situ) PMID:21267068
- Tgfbr3 (transforming growth factor, beta receptor III): (TS23, RNA in situ) PMID:21267068
- Parm1 (prostate androgen-regulated mucin-like protein 1): (TS23, RNA in situ) PMID:21267068
- Angptl4 (angiopoietin-like 4): (TS23, RNA in situ) PMID:21267068
- Dach1 (dachshund family transcription factor 1): (TS23, RNA in situ) PMID:21267068
- Islr (immunoglobulin superfamily containing leucine-rich repeat): (TS23, RNA in situ) PMID:21267068
- Slc22a2 (solute carrier family 22 (organic cation transporter), member 2): (TS23, RNA in situ) PMID:21267068
- Rhoj (ras homolog family member J): (TS23, RNA in situ) PMID:21267068
- Abca9 (ATP-binding cassette, sub-family A member 9): (TS23, RNA in situ) PMID:21267068
- Clcn2 (chloride channel, voltage-sensitive 2): (TS23, RNA in situ) PMID:21267068
- Ninj1 (ninjurin 1): (TS23, RNA in situ) PMID:21267068
- Slc3a2 (solute carrier family 3 (activators of dibasic and neutral amino acid transport), member 2): (TS23, RNA in situ) PMID:21267068
- Smoc1 (SPARC related modular calcium binding 1): (TS23, RNA in situ) PMID:21267068
- H1f10 (H1.10 linker histone): (TS23, RNA in situ) PMID:21267068
- Fbxw24 (F-box and WD-40 domain protein 24): (TS23, RNA in situ) PMID:21267068
- Hmox1 (heme oxygenase 1): (TS23, RNA in situ) PMID:21267068
- Slc1a5 (solute carrier family 1 (neutral amino acid transporter), member 5): (TS23, RNA in situ) PMID:21267068
- Pik3ip1 (phosphoinositide-3-kinase interacting protein 1): (TS23, RNA in situ) PMID:21267068
- Lamb1 (laminin B1): (TS23, RNA in situ) PMID:21267068
- Fgfbp1 (fibroblast growth factor binding protein 1): (TS23, RNA in situ) PMID:21267068
- Bcl2l10 (Bcl2-like 10): (TS23, RNA in situ) PMID:21267068
- Bmp4 (bone morphogenetic protein 4): (TS23, RNA in situ) PMID:21267068
- Angptl2 (angiopoietin-like 2): (TS23, RNA in situ) PMID:21267068
- Zic1 (zinc finger protein of the cerebellum 1): (TS23, RNA in situ) PMID:21267068
- Crabp2 (cellular retinoic acid binding protein II): (TS23, RNA in situ) PMID:21267068
- Emp3 (epithelial membrane protein 3): (TS23, RNA in situ) PMID:21267068
- Ngfr (nerve growth factor receptor (TNFR superfamily, member 16)): (TS23, RNA in situ) PMID:21267068
- Epb41l2 (erythrocyte membrane protein band 4.1 like 2): (TS23, RNA in situ) PMID:21267068
- Fras1 (Fraser extracellular matrix complex subunit 1): (TS22, immunohistochemistry) PMID:24101214; (TS21, immunohistochemistry) PMID:24101214
- Adamts12 (ADAM metallopeptidase with thrombospondin type 1 motif 12): (TS23, RNA in situ) PMID:21267068
- Tgm2 (transglutaminase 2, C polypeptide): (TS23, RNA in situ) PMID:21267068
- Gjb2 (gap junction protein, beta 2): (TS23, RNA in situ) PMID:21267068
- Sh3tc1 (SH3 domain and tetratricopeptide repeats 1): (TS23, RNA in situ) PMID:21267068
- S100a10 (S100 calcium binding protein A10 (calpactin)): (TS23, RNA in situ) PMID:21267068
- Ccn2 (cellular communication network factor 2): (TS23, RNA in situ) PMID:21267068
- Apod (apolipoprotein D): (TS23, RNA in situ) PMID:21267068
- Slc7a1 (solute carrier family 7 (cationic amino acid transporter, y+ system), member 1): (TS23, RNA in situ) PMID:21267068

Further genes annotated to more specific terms (1):
Nrg1

Structure: midbrain meninges
Identifier: EMAPA:17791
Parent terms: is a brain meninges; part of midbrain
Child terms with annotated genes: midbrain arachnoid mater (1); midbrain pia mater (3)
